Organism: Homo sapiens
Source: ChEA3 tissue library, circulatory
Content: genes co-expressed with the factor in samples of this tissue

Co-expressed genes (300):
CFAP299, POU5F1P5, ZNF420, KRT18P37, ZNF214, AP000654.5, RPS3AP32, ADAM3A, AP1B1P1, UBA52P3, CLCN3P1, RP11-144O23.8, ACTG1P20, RP11-665C16.1, ATP6V0E1P2, KRT18P7, ST13P21, RP11-56B16.2, RP11-573G6.2, WSCD2, RP11-744K17.8, RP11-1166P10.6, NPM1P45, RP11-697N18.2, ANKFN1,
RPL23AP52, MED15P7, PKD1L3, CTD-2666L21.1, PRMT8, SLC25A5P4, DENND10P1, TMPRSS15, RP11-407P15.1, HNRNPDLP2, RP11-809H16.3, CTD-2410N18.1, RPL21P71, HMGB1P42, RPL36P16, GPX6, RP11-123M21.2, RP11-669B18.1, GLRX3P2, C4orf50, RP11-333A23.1, ZNF876P, AKAP17BP, RP11-83M16.3, ACSBG2,
SYF2P2, RPL13AP17, PSMD8P1, RPL7P24, RP11-552J9.9, HAUS1P2, RP11-156F23.2, RP11-522B15.6, THAP9, OSTCP6, RPL7P56, TUBBP6, RP11-760D2.13, TBC1D26, RP11-1084J3.1, DSG4, RP3-455H14.1, RP11-1036F1.1, ATP5MGP3, ABCD1P2, SEPTIN7P4, EIF4EP5, RP11-321L2.3, RP5-837M10.1, AP000866.1,
CH17-39B16.1, NDUFAF4P2, FDPSP3, SEPTIN14P1, MED28P8, SEPTIN7P5, COX6A1P3, OR4F17, OR4F4, AP000275.64, RP11-477G18.1, RP11-429P7.1, SDAD1P3, THAP12P5, SPAG11A, AP000593.5, RP11-170L3.7, PAICSP3, AC011998.2, OR4F5, OR11K2P, ARL2BPP6, SEPTIN14P24, DUTP1, CYP51A1P1,
RPL23AP29, RP11-254G11.1, RP11-486M3.2, RP11-359P18.1, XXBAC-BPGBPG24O18.1, OR5AZ1P, HMGN2P19, GLULP6, NPM1P28, AC092573.2, RP11-812E19.5, CTC-523E23.10, RPL9P30, HNRNPA1P73, RPL23AP85, ATP5MC2P1, RBISP1, NLRP13, RAB41, RP11-175P13.3, CTB-1144G6.5, C12orf56, MTND2P31, AC073465.1, USP8P1,
RP11-77G22.2, IGHV3-16, DNAJA1P1, HMGB1P26, GRM5, ERHP1, EEF1GP4, SUMO2P20, UBE2NP1, RPL36AP41, AD000091.3, RPF2P1, OXT, RP11-84C10.1, RP11-384C12.1, NANOGNB, OSTCP2, RNASEH1P2, CTC-454I21.3, RPS3AP14, CTD-3145H4.1, ABCA17P, HMGB1P48, CELA3A, SORCS3,
RPL5P33, GAPDHP39, RP11-448N11.2, CLIC1P1, RPL3P12, RPS7P13, SDAD1P2, TRIM60P14, RPLP0P7, YWHAZP4, ATP5MGP4, RP11-142C4.4, VDAC1P11, MAGOH3P, HMGN2P6, RP11-213G2.5, RP11-400K9.2, RPS12P28, MYOZ3, RP11-449L13.2, AC009263.2, TUBAP4, RPS23P10, SPCS2P3, RP11-1021N1.1,
RP11-136I13.1, MDGA2, LIPT1, RP11-382N13.3, AC064850.4, HNRNPKP2, RP11-417L14.1, CNOT7P1, RP11-278C7.1, ATP8A2P3, RP11-90E9.1, AC105402.2, ZP2, RPS7P5, RP11-500M8.6, RPL21P111, TPTE, RP11-42O15.2, RBMS2P1, C14orf39, RP3-522P13.1, GAPDHP76, RP11-51L5.3, ANKRD20A4P, RPS3P7,
ST13P10, RP11-356M20.2, RP11-560B16.5, PSMD12P1, YWHAZP5, GAPDHP24, RPL12P25, RP11-477G18.2, RPL23AP15, AF196972.4, SNX6P1, TPT1P14, RP11-379B18.1, H2AZP3, TPTE2, RP11-759L5.2, RP11-1018J11.1, DCAF13P3, CTD-2158P22.4, SLC25A5P8, RPL21P67, PSMC1P11, OSGEPL1, NECTIN4, RPL7P45,
ALDOAP1, ATP5MC2P4, RSPH9, RP11-651P23.2, DCAF13P1, RPL7P6, LILRP1, RP11-1012A1.4, TSPAN1, RP11-114F3.2, RP11-766H1.1, RP11-456J20.1, KLF17, RP11-204C16.4, RP1-37E16.12, CTD-2161E19.1, GYG1P3, GNG5B, SLC6A2, PRH1-PRR4, RP11-23J9.7, SEPTIN7P1, CTD-3131K8.1, RP11-195B21.3, TUBBP5,
CD46P1, CFL1P6, HDAC1P2, EEF1B2P2, HNRNPA1P58, CTC-512J14.5, XAGE5, RP1-309K20.6, AC108039.1, HTATSF1P2, GLRA3, RP4-764D2.1, ST13P12, ZNF610, FABP5P2, RP11-481K9.4, RPL21P134, SNX32, AC013264.1, GRAMD4P7, CTB-95D12.1, BCAP31P1, GYG1P1, PHKA1P1, RP5-878I13.1,
RP11-220D10.1, ERICH6, VPS26AP1, PTPN2P1, RPS27AP1, RPL13AP23, LYPLA1P3, CACNG2, SNRPCP3, RP3-467N11.2, RP13-926M18.1, TAGLN2P1, RPL26P30, RPS7P15, RPL18AP7, RP11-101E3.5, RP11-571F15.3, RP3-406A7.3, ATP5F1AP3, RP11-1221G12.2, RPS4XP1, RP13-228J13.5, PSAT1P1, SETP2, GAPDHP14

Transcription factor: ZNF565 (zinc finger protein 565)
